GO term: methylglutaconyl-CoA hydratase activity
Species: Pseudomonas aeruginosa PAO1
Database: Gene Ontology annotations
Description: Catalysis of the reaction: (S)-3-hydroxy-3-methylglutaryl-CoA = trans-3-methylglutaconyl-CoA + H2O.
Identifier: GO:0004490
Parent terms: is a hydro-lyase activity
Aspect: molecular function
Evidence codes: IBA biological aspect of ancestor; IMP mutant phenotype

Genes annotated directly (2):
- atuE (isohexenylglutaconyl-CoA hydratase): enables, IBA
- liuC (gamma-carboxygeranoyl-CoA hydratase): enables, IMP PMID:16517656; IBA
